GO term: ascorbate homeostasis
Species: Xenopus tropicalis
Database: Gene Ontology annotations
Description: Any process involved in the maintenance of an internal steady state of ascorbate at the level of a cell.
Identifier: GO:0140576
Parent terms: is a carbohydrate homeostasis
Aspect: biological process
Evidence codes: IBA biological aspect of ancestor; ISS sequence or structural similarity

Genes annotated directly (3):
- cyb561 (cytochrome b561): involved in, IBA
- cybrd1 (cytochrome b reductase 1): acts upstream of or within, ISS | involved in, IBA
- cyb561d2 (cytochrome b561 family member D2): involved in, IBA
